acetolactate synthase activity
Saccharomyces cerevisiae S288C, Gene Ontology annotations

Catalysis of the reaction: H+ + 2 pyruvate = (2S)-2-acetolactate + CO2. Can also convert 2-oxobutanoate and pyruvate to (S)-2-ethyl-2-hydroxy-3-oxobutanoate.

Identifier: GO:0003984
Parent terms: is a transketolase or transaldolase activity
Aspect: molecular function
Evidence codes: IBA biological aspect of ancestor; IDA direct assay; IEA electronic annotation; IMP mutant phenotype; RCA reviewed computational analysis

Genes annotated directly (2):
- ILV6 (acetolactate synthase regulatory subunit): contributes to, IDA PMID:16390333; IMP PMID:16390333; IDA PMID:8972574
- ILV2 (acetolactate synthase catalytic subunit): enables, IDA PMID:10213630; IEA; IBA

Complexes and other annotated entities (1):
- Acetolactate synthase complex: enables, IDA PMID:16390333; RCA (part of branched-chain amino acid biosynthetic process; occurs in cytosol; has input pyruvate; has input hydron; has input 2-oxobutanoate); RCA (part of branched-chain amino acid biosynthetic process; occurs in cytosol; has input pyruvate; has input hydron; has output carbon dioxide); RCA (part of L-isoleucine biosynthetic process; occurs in cytosol; has input pyruvate; has input hydron; has input 2-oxobutanoate); 3 more
